Organism: Homo sapiens
Source: Human Reference Atlas ASCT+B tables
Organ: allen brain
References: Siletti, Kimberly et al. 2022. "Transcriptomic diversity of cell types across the adult human brain." bioRxiv. https://doi.org/10.1101/2022.10.12.511898; https://doi.org/10.1101/2022.10.12.511898

Gene markers (2):
- PTHLH (parathyroid hormone like hormone)
- RP11-238K6.2

Cell type: LLC_265, allen brain
Located in: gray matter of forebrain
